# Stem cell, Gastrointestinal tract

Organism: Homo sapiens
Source: CellMarker 2.0
Tissue: Gastrointestinal tract
Condition: normal

Marker genes (2):
- BMI1 (BMI1 proto-oncogene, polycomb ring finger): experiment (PMID 16874656)
- SOX9 (SRY-box transcription factor 9): experiment (PMID 32345613)

Cell Ontology: CL:0000034
Papers: BMI-1: a protein expressed in stem cells, specialized cells and tumors of the gastrointestinal tract. Histology and histopathology 2006 (PMID 16874656) | YAP1 mediates gastric adenocarcinoma peritoneal metastases that are attenuated by YAP1 inhibition. Gut 2020 (PMID 32345613)
